Organism: Homo sapiens
Source: Harmonizome dataset Pathway Commons Protein-Protein Interactions
Set type: interacting protein
Association: protein-protein associations from low-throughput or high-throughput protein-protein interaction data
Measurement: association by data aggregation

Genes (11):
VKORC1, UBC, GRHPR, NCOR1, LNX1, EWSR1, ELAVL1, JAML, NCOA1, LNX2, ACOT1

Gene list: CXADR
coxsackie virus and adenovirus receptor. The protein encoded by this gene is a type I membrane receptor for group B coxsackieviruses and subgroup C adenoviruses. Several transcript variants encoding different isoforms have been found for this gene. Pseudogenes of this gene are found on chromosomes 15, 18, and 21. [provided by RefSeq, May 2011] (NCBI Entrez Gene Database, 1525)
Link: http://www.ncbi.nlm.nih.gov/gene/1525
